microRNA: hsa-miR-151b
Species: Homo sapiens
Database: DIANA-TarBase v9

Targets supported by HITS-CLIP (179):
ABL1, ACKR3, ACOT7, ACSL1, ACTL6A, ADGRG6, AHCYL1, AKT3, ANKIB1, ANKS1A, APLNR, APP, APTX, ASAP3, ASB1, ATG4B, ATP6V1E1, BDNF, BICRAL, BLOC1S2, BSN, BZW2, CACNA1A, CACNA2D1, CAMK2A,
CAMK2B, CAMK2G, CASZ1, CBY1, CCDC18, CDCA7L, CEP290, CEP72, CNIH4, COPS8, CPNE3, CREB1, CREBBP, CRTC3, CUEDC1, CYFIP1, DAD1, DCC, DCLRE1B, DCTN2, DDX21, DGKG, DIXDC1, DLC1, DNM3,
DPP8, DPYSL2, DST, DUSP11, DUSP6, EEF1AKMT2, ENSG00000258539, ENSG00000262526, ENSG00000285991, ESYT2, ETS1, EVL, EXOC4, FANCA, FEM1C, FN1, FNTB, FRMD4A, FRY, FXYD6, FXYD6-FXYD2, GABARAP, GALNT12, GPR156, GPR68,
GTF2B, HAT1, HAUS7, HCN2, HEATR5B, HELQ, HERC1, INTS14, JPH4, KBTBD3, KCND3, KCNH1, KCNK1, KCTD3, KDM5A, KIF13A, KIF7, LAMB1, LARP1, LLGL1, LRP11, MAPRE1, MCM6, MECOM, MIGA1,
MPL, MYC, MYCBP2, NAA25, NEK10, NEK6, NELFE, NMNAT1, NNAT, NOMO1, NPEPPS, NRAS, NUP155, PAFAH1B1, PAICS, PALM2AKAP2, PAPOLA, PBRM1, PCNX1, PDCD4, PEX5L, PHF2, PLEKHG2, PLPPR5, PLXNA4,
POLA1, PPP2R2A, PRKAG2, PRKCE, PRP4K, PRRC2B, PSMD7, PSME3IP1, PTPRR, RASA3, RBM33, RIMS1, RNF139, SETD3, SEZ6L, SF3B1, SIDT2, SLC12A5, SLC1A4, SLC44A2, SLC9A3, SLC9A6, SLCO1A2, SMG8, SNIP1,
SNX5, SPART, SPRY2, SPTY2D1, SRBD1, STXBP5L, SULF2, SUN2, SYNJ1, TBC1D15, TBC1D31, TBR1, THAP2, TMEM168, TRAPPC8, TRIM37, TSC22D2, UBR5, UGGT1, VPS13A, VPS13D, WDFY3, WDSUB1, WNK2, XPR1,
YARS1, ZC3H12C, ZNF638, ZZEF1

Targets supported by HITS-CLIP, PAR-CLIP (77):
DHX40, RAB2B, NFIX, ZC3H13, ZNF106, PLEC, CNOT1, PAK2, MIDN, MYH10, SESN3, TBC1D16, CUL7, SERTAD3, PRRC2A, G3BP1, USP10, WAC, TRERF1, MTRR, TOP1, DHX15, GCN1, MYO1C, ZNF609,
E2F3, RPL26, SLC38A1, EP300, PLEKHA6, RANBP9, FAM120A, BIRC6, DNMBP, EIF4G2, OGFR, RAB35, HECTD1, BRD4, CALR, NFAT5, NUP188, XRCC6, SSH1, KIF2C, CYB5B, CLIP1, RBBP6, GIGYF2, ZKSCAN8,
JAK1, ABCA2, PHAF1, IRS2, ABHD2, SH3BGRL3, ATPAF1, EPC1, DENND1A, GEMIN5, TGFBR1, SIN3A, FUBP1, PRPF38B, RACK1, GDI1, PKD1, LYPD3, ARHGAP35, USP34, XPO7, BAIAP2L1, WDR26, SETD1A, DPY19L4,
TNRC6B, PTPN14

Targets supported by PAR-CLIP (1847):
AARS1, AATF, ABCB9, ABCC1, ABCF1, ABCF2, ABHD17B, ABL2, ABLIM1, ABR, ACACA, ACBD3, ACBD5, ACD, ACIN1, ACTB, ACTG1, ACTN1, ACTR1A, ACVR2B, ADAP1, ADAR, ADAT2, ADCY2, ADCY3,
ADGRA2, ADGRE5, ADGRG1, ADGRL1, ADNP, ADNP2, ADO, AEN, AFDN, AFF4, AGO2, AGO3, AGPAT1, AGRN, AHCTF1, AHDC1, AK1, AKAP12, AKAP13, AKAP8L, AKNA, AKT1S1, ALAS1, ALG3, AMFR,
AMMECR1L, AMOTL2, ANAPC5, ANKHD1-EIF4EBP3, ANKRD11, ANKRD13C, ANKRD27, ANKRD40, ANKRD52, ANKRD9, ANO1, ANO6, ANP32A, ANP32B, ANTXR1, AOC3, AP1B1, AP1M2, AP2A1, AP2A2, AP2B1, AP3D1, AP4B1, AP5M1, APBB2,
APEH, APEX1, APEX2, APH1A, ARAF, ARAP1, ARAP2, ARAP3, AREL1, ARF3, ARFGAP1, ARFGAP2, ARFIP2, ARHGAP1, ARHGAP23, ARHGAP29, ARHGAP33, ARHGEF10L, ARHGEF11, ARHGEF12, ARHGEF2, ARID1A, ARID1B, ARID2, ARID3A,
ARID3B, ARID4B, ARK2N, ARL6IP1, ARL6IP4, ARMC7, ARNT, ARPC4, ARRB2, ARRDC3, ARSK, ASAP1, ASB13, ASB6, ASH1L, ASPHD1, ASXL2, ATAD2, ATAD2B, ATG13, ATG2A, ATG9A, ATL2, ATN1, ATOSB,
ATOX1, ATP1A1, ATP1A2, ATP2A2, ATP5F1D, ATP6AP1, ATP8B2, ATP9A, ATRX, ATXN1L, ATXN3, ATXN7-1, ATXN7L1, ATXN7L3, AUP1, AXL, B4GALNT1, B4GALNT4, B4GALT1, B4GALT2, B4GALT3, B4GALT5, BACE1, BAG3, BAG4,
BAG6, BAHCC1, BAHD1, BAP1, BAZ1A, BAZ1B, BAZ2A, BBC3, BCAT2, BCL2L12, BCL9, BCL9L, BCORL1, BEGAIN, BFAR, BICD1, BICRA, BIRC5, BLMH, BLTP1, BLTP2, BLTP3A, BLTP3B, BNIP3, BORA,
BPTF, BRAF, BRAT1, BRI3, BRK1, BSG, BTBD7, BTBD9, BTG1, BTG2, BUB1B, C11orf96, C13orf46, C19orf48P, C1orf74, C1QBP, C1RL, C2CD2L, C2CD3, C6orf89, C8orf76, CACNA1B, CACUL1, CAD, CALCOCO1,
CALM3, CAMSAP1, CAMSAP2, CAMSAP3, CAMTA2, CANX, CAPN15, CAPRIN1, CAPZA2, CARD10, CASC3, CASKIN2, CATSPER3, CAVIN1, CBARP, CBL, CBLL1, CBX2, CBX3, CBX4, CBX5, CBX6, CCAR1, CCAR2, CCDC12,
CCDC6, CCDC71L, CCNA2, CCNB1IP1, CCNE1, CCNF, CCNI, CCNY, CCT5, CD101, CD151, CD44, CD74, CD9, CDC25C, CDC37, CDC42EP3, CDC42SE1, CDC5L, CDCA5, CDCP1, CDK13, CDK16, CDK5R1, CDK6,
CDKN1A, CDS2, CDYL, CELF1, CELF2, CELSR2, CELSR3, CENPF, CENPK, CEP170B, CERS2, CFLAR, CHD1, CHD2, CHD3, CHD8, CHERP, CHID1, CHMP1A, CHMP4B, CHPF, CHRD, CHST15, CHUK, CIC,
CIRBP, CIT, CIZ1, CKB, CLASP1, CLASRP, CLCN3, CLDN12, CLDN4, CLIC4, CLPP, CLSTN1, CLSTN3, CLTC, CLUH, CMC2, CMIP, CMPK1, CMTM3, CNBP, CNN2, CNNM2, CNNM4, CNOT12, CNOT4,
CNTROB, COG8, COIL, COL18A1, COMMD1, COPS6, COX10, CPAP, CPEB4, CPNE2, CPSF1, CPSF6, CPSF7, CRAMP1, CRAT, CREBZF, CREG1, CRIP1, CS, CSK, CSNK1E, CSNK1G1, CSNK1G2, CSRNP1, CSTF1,
CSTPP1, CTC1, CTNNA1, CTNND1, CUL1, CUL4B, CWC25, CYC1, CYCS, CYLD, DAB2, DAB2IP, DAG1, DAPK1, DAXX, DAZAP2, DBF4, DCAF1, DCAF5, DCBLD2, DCHS1, DCP1A, DCTN4, DCTPP1, DDA1,
DDB1, DDOST, DDR1, DDX17, DDX24, DDX28, DDX39B, DDX54, DDX56, DECR2, DEDD, DELE1, DENND11, DENND3, DENND4B, DERL2, DFFA, DGKD, DHDDS, DHRS11, DHX16, DHX30, DHX34, DHX37, DHX38,
DHX8, DIAPH1, DIAPH2, DICER1, DIDO1, DIP2A, DLG5, DMBX1, DMD, DNAAF5, DNAJA1, DNAJB1, DNAJB12, DNAJC5, DNAJC7, DNASE1, DNASE2, DNMT1, DNPEP, DOCK1, DOCK6, DOK1, DOLK, DOT1L, DPH1,
DPP9, DPT, DR1, DTL, DUOX1, DUSP14, DUSP15, DUSP16, DUSP4, DUSP5, DVL1, DVL2, DVL3, DYNC1H1, DYRK1A, DYRK2, E2F2, E2F4, EARS2, ECM1, EDC4, EEA1, EEF1AKMT4, EEF2, EEF2K,
EEIG1, EFNA3, EGFR, EGR1, EHD2, EHD4, EHMT1, EID1, EIF2S3, EIF3A, EIF3B, EIF3G, EIF3I, EIF4A2, EIF4A3, EIF4EBP2, EIF4G1, EIF4G3, EIF5, EIF5A, ELAVL1, ELF1, ELFN2, ELK1, ELK3,
ELK4, ELL, ELMO2, ELOC, ELOVL5, ELOVL7, EMC1, ENAH, ENO1, ENSG00000251537, ENSG00000254692, ENSG00000258674, ENSG00000260272, ENSG00000262660, ENSG00000285304, ENSG00000285404, EP400, EPAS1, EPHA2, EPN2, EPOP, EPPK1, EPS15L1, EPS8L2, ERAL1,
ERCC4, ERF, ERGIC1, ERGIC3, ERI3, ERLIN1, ERLIN2, ESCO2, ESPL1, ESRP1, ESYT1, ETV4, ETV5, EVI5L, EXOC7, EXOC8, EXOSC10, EXTL3, EZR, F12, FADS3, FAF1, FAM167A, FAM171A1, FAM219A,
FAM222B, FAM32A, FAM53B, FAM78A, FAM86C1P, FAM89B, FANCE, FANCF, FASN, FAT1, FBRS, FBRSL1, FBXL18, FBXL19, FBXO41, FBXO42, FBXO45, FBXO46, FBXO6, FBXO7, FBXW2, FEM1A, FEM1B, FGFR1OP2, FGFR2,
FGFR4, FHIP1A, FHIP2A, FHOD1, FIBCD1, FIP1L1, FKBP15, FKBP8, FLCN, FLNA, FLNB, FLYWCH1, FNBP4, FOSB, FOSL1, FOSL2, FOXF1, FOXJ2, FOXJ3, FOXK1, FOXK2, FOXM1, FOXP4, FRS2, FSBP,
FSCN1, FSTL3, FUBP3, FURIN, FUT4, FXR2, FYTTD1, FZD5, FZD6, GADD45A, GAL, GAREM2, GARRE1, GAS2L1, GATAD2A, GATAD2B, GBF1, GDA, GDF15, GFOD2, GGA3, GID4, GIGYF1, GIN1, GINS3,
GIT1, GLA, GLB1L2, GLG1, GLIS2, GMFB, GMPPA, GMPPB, GNB1, GNB2, GNL1, GNL3L, GNPAT, GOLGA3, GOLM1, GOLPH3, GON4L, GPALPP1, GPAT4, GPATCH2, GPC2, GPI, GPRC5A, GPRC5D, GRAMD1A,
GRB7, GREB1L, GRK2, GSK3A, GSK3B, GSKIP, GSPT1, GTF2E1, GTF3C1, GTF3C4, GTPBP3, GTSF1, GUCD1, H1-4, H2AX, H3C10, H4C5, HARS1, HASPIN, HCFC1, HDAC3, HDAC6, HDGF, HDGFL2, HDLBP,
HEATR6, HECA, HECTD4, HELZ2, HERC2, HERPUD1, HEYL, HGS, HID1, HIF1AN, HINFP, HIP1, HIPK2, HIRA, HIST1H3B, HIVEP2, HK2, HMGA1, HMGA2, HMGXB3, HMGXB4, HMMR, HNRNPC, HNRNPD, HNRNPF,
HNRNPL, HNRNPR, HOXA3, HOXA9, HOXB5, HOXC6, HPS6, HR, HS2ST1, HSD17B10, HSPA5, HSPA8, HSPA9, HSPBP1, HSPD1, HSPG2, HUWE1, HYCC2, HYKK, HYOU1, IBTK, ICE1, ID1, IDH3G, IER5L,
IFFO2, IFITM2, IFT140, IFT57, IGF2, IGF2BP2, IGF2BP3, IGFBP2, IKZF4, IL17RE, ILK, IMMT, IMPDH1, INO80, INO80D, INPP1, INPP4A, INPPL1, INTS1, INTS13, IP6K1, IPO4, IPO7, IQSEC1, IQSEC2,
IRAK1, IRF2BPL, IRS1, ITGA7, ITM2C, ITPK1, ITPKC, ITPR3, ITPRID2, ITPRIP, ITPRIPL2, JPH1, JRK, JUN, JUND, JUP, KANSL1, KANSL3, KAT6A, KAT6B, KAT7, KAZN, KCNC4, KCNH2, KCNH3,
KCTD15, KCTD2, KDELR2, KDELR3, KDF1, KDM2A, KDM5C, KDM6A, KDM6B, KHDRBS1, KHSRP, KIAA1217, KIAA1958, KIAA2013, KIF18B, KIF1B, KIF2A, KIF3B, KIF4A, KIF5A, KIF5B, KIFC1, KIFC2, KIRREL1, KLC2,
KLF12, KLF4, KLF5, KLF6, KLF7, KLF9, KLHDC3, KLHL11, KLHL18, KLHL21, KLHL28, KLHL29, KLHL42, KMT2A, KMT2B, KMT2C, KMT2D, KMT5C, KPNA2, KPNA6, KPNB1, KRT8, KRT80, KRTCAP2, KYAT1,
LAMA3, LAMA5, LAMTOR1, LAPTM4A, LARP4B, LARP6, LATS1, LATS2, LBHD1, LCOR, LCP1, LDHB, LDLR, LDLRAD3, LEO1, LETMD1, LGALSL, LGMN, LIN7C, LLGL2, LMNB2, LMTK2, LNX2, LOXL2, LRFN1,
LRP1, LRP4, LRP6, LRP8, LRRC20, LRRC8A, LSM11, LSM2, LTA4H, LTBP3, LTBP4, LUC7L2, LUZP1, LYN, LYPLA1, LYPLA2, LYSMD1, LZTS3, M6PR, MAEA, MAFG, MAGEC1, MAN1A1, MAN1A2, MAN1B1,
MAN2A2, MAN2B2, MANF, MAOB, MAP1A, MAP1S, MAP2K3, MAP3K11, MAP3K13, MAP3K3, MAP3K9, MAPK1, MAPRE3, MARCHF2, MARVELD1, MAST2, MAT2A, MAVS, MAX, MAZ, MBD3, MBD6, MBOAT7, MBP, MC1R,
MCL1, MCM5, MCM7, MCM9, MCMBP, MCUR1, MDH2, MDK, MED1, MED13L, MED22, MED24, MED25, MEF2D, MEGF8, MEPCE, METTL16, METTL21A, METTL3, MEX3A, MEX3B, MEX3C, MFHAS1, MFN2, MFSD12,
MGAT1, MGAT4B, MGST1, MIB1, MID1IP1, MIEF1, MIER2, MIER3, MKNK2, MLEC, MLF2, MLLT1, MLLT6, MLXIP, MMP14, MMP15, MMP24OS, MNT, MPI, MPRIP, MROH6, MRPL11, MRPL38, MRPL42, MRPS18B,
MRPS23, MRPS27, MRPS35, MSH6, MSI1, MSI2, MSL1, MSMP, MSN, MT-CO1, MT-CYB, MT-ND4, MT-ND5, MTCL2, MTF1, MTF2, MTHFD2, MTHFR, MTMR14, MTMR9, MTSS2, MTX3, MXD4, MYBL2, MYH14,
MYH3, MYH9, MYL12B, MYL9, MYO10, MYO5A, MYO9A, MYORG, NAA10, NAA20, NAA30, NACA, NACC1, NACC2, NARF, NAXE, NCAPD2, NCAPH2, NCKAP5L, NCLN, NCOA6, NCOR1, NCOR2, NDE1, NDEL1,
NDFIP2, NDOR1, NDST1, NDUFA2, NECTIN1, NEDD8, NEK3, NEK4, NEK7, NELFA, NELFB, NELFCD, NEO1, NES, NEU1, NF1, NFATC1, NFIB, NFIC, NFKB2, NFYB, NFYC, NGFR, NHERF1, NHSL1,
NHSL3, NIPA1, NIPA2, NISCH, NKIRAS2, NKRF, NKX6-1, NLGN2, NLK, NLRX1, NMRAL1, NOC2L, NOL10, NOL4L, NOP2, NOP9, NOTCH1, NOTCH2, NOTCH3, NPHP3, NPLOC4, NPM3, NR1D1, NR2F2, NR2F6,
NR4A1, NR4A2, NR5A2, NR6A1, NRDE2, NRTN, NSD1, NT5DC2, NTMT1, NUAK2, NUBP2, NUCLEOLIN, NUDT10, NUDT13, NUDT21, NUFIP2, NUMB, NUP153, NUP205, NUP210, NUP214, NUP62, NUP85, NUP93, NUP98,
NUTF2, NXF1, NXN, OAZ1, OAZ2, OGDH, ONECUT3, OPHN1, ORAI1, OSR1, OTUD1, OXA1L, OXSR1, P3H4, P4HB, PABPC1, PAK1, PAK6, PALLD, PAMR1, PAN2, PAN3, PARM1, PARP2, PASK,
PBX2, PBX4, PCDHGA12, PCID2, PCNX3, PCYT1A, PDCD2, PDCD6, PDCD6IP, PDCL3, PDE12, PDE4A, PDGFA, PDLIM1, PDLIM7, PDPK1, PEDS1, PELP1, PER1, PEX26, PEX6, PFAS, PGD, PGK1, PGS1,
PHB1, PHC2, PHC3, PHF20L1, PHF23, PHF3, PHF8, PHLDA1, PHRF1, PI4KA, PIBF1, PIDD1, PIEZO1, PIK3CB, PIKFYVE, PIM1, PIM3, PIN1, PIP4K2B, PIPOX, PISD, PITPNB, PITPNM2, PKM, PKN3,
PLAAT3, PLAGL1, PLAGL2, PLAUR, PLBD2, PLCB3, PLCD3, PLCG1, PLD2, PLD3, PLEKHA3, PLEKHA4, PLEKHG3, PLEKHG5, PLEKHH3, PLEKHM2, PLEKHO2, PLK2, PLPP2, PLS3, PLXNA1, PLXNB2, PMF1-BGLAP, PMP22, PNPLA6,
POGLUT1, POLD1, POLD2, POLDIP3, POLM, POLR1C, POLR2C, POLR2E, POLR3A, POMK, PPAN, PPARA, PPARD, PPARGC1B, PPIA, PPIE, PPIF, PPM1D, PPM1E, PPM1G, PPME1, PPP1R10, PPP1R12B, PPP1R12C, PPP1R15B,
PPP1R26, PPP1R37, PPP1R9B, PPP2CA, PPP2R1A, PPP2R2C, PPP2R5C, PPP2R5D, PPP3R1, PPP4C, PPP4R2, PPRC1, PPTC7, PRC1, PRCC, PRDM10, PRDM4, PREB, PRKAB2, PRKACA, PRKAR1A, PRKCA, PRKCSH, PRKDC, PRPF8,
PRR11, PRR12, PRR14, PRR36, PRRC1, PSAP, PSAT1, PSMA6, PSMA7, PSMB2, PSMB4, PSMB5, PSMD11, PSMD2, PSMD3, PSMF1, PTBP1, PTBP3, PTCD1, PTCH2, PTGFRN, PTMS, PTPA, PTPN11, PTPN12,
PTPN18, PTPN21, PTPN23, PTPRF, PTPRK, PUM1, PUM2, PURA, PURB, PWWP2A, PXN, PYCR1, QKI, QSER1, RAB11FIP2, RAB15, RAB5B, RAB5C, RAB7A, RABGEF1, RABGGTA, RAD54L2, RAD9A, RAE1, RAI1,
RALGPS1, RALY, RANBP10, RAP1GAP2, RAPGEF1, RARA, RASGEF1A, RASL10B, RASL11A, RBBP5, RBFOX2, RBM10, RBM12, RBM12B, RBM14, RBM17, RBM25, RBM26, RBM38, RBM4, RBPJ, RBPMS, RBPMS2, RBSN, RC3H1,
RC3H2, RCC1, RCE1, RCHY1, RDH13, RDX, RECK, RECQL4, REEP4, RELA, REPIN1, RER1, RERE, RESF1, REXO1, REXO2, RFC1, RFX1, RGL2, RGP1, RGS12, RGS14, RGS3, RHBDF2, RHOA,
RHOC, RHOF, RHOG, RIC8A, RIMOC1, RIN1, RLF, RNASEH1, RNF10, RNF103, RNF123, RNF145, RNF169, RNF19B, RNF216, RNF26, RNF31, RNF4, RNF44, RNPEP, RNPS1, ROBO3, RPA2, RPAP1, RPL11,
RPL13A, RPL18, RPL28, RPL31, RPL37A, RPRD1B, RPRD2, RPS16, RPS19, RPS24, RPS4X, RPS5, RPS6, RPS6KA4, RPTOR, RPUSD2, RRAGA, RREB1, RRM2, RRP1, RSKR, RSL1D1, RTCB, RTL10, RUNX3,
RUSF1, RXRA, RXRB, RYR1, S100A11, S100A14, S100A16, S100A6, S1PR2, SACK1F, SACK1H, SAE1, SALL1, SAMD4B, SAMD9, SAMHD1, SAP18, SARAF, SAT1, SATB2, SAV1, SCAF1, SCAF4, SCAMP3, SCARA3,
SCARB1, SCD, SCD5, SCGB3A1, SCNN1A, SCRIB, SCYL1, SDC4, SDHC, SEC16A, SEC22C, SEC23B, SEC23IP, SEC24B, SEC24C, SEH1L, SEL1L, SELENOW, SEMA4B, SEMA6A, SEMA6B, SENP3, SEPTIN2, SERINC3, SERP1,
SESN2, SET, SETD1B, SETD5, SETD7, SETX, SEZ6L2, SF1, SF3B2, SGSM2, SGTA, SH2D4A, SH3BP4, SH3BP5L, SH3KBP1, SH3PXD2B, SH3RF1, SH3YL1, SHANK3, SHC4, SHCBP1, SHMT2, SIGLEC1, SIK2, SIL1,
SIN3B, SIPA1, SIPA1L2, SIPA1L3, SIRT1, SKAP2, SKI, SKIC2, SKIC8, SKP1, SLAIN2, SLBP, SLC12A4, SLC16A1, SLC16A13, SLC16A3, SLC17A9, SLC19A1, SLC1A5, SLC25A1, SLC25A11, SLC25A3, SLC25A38, SLC25A39, SLC29A4,
SLC2A1, SLC30A6, SLC30A7, SLC35A2, SLC38A2, SLC39A14, SLC39A9, SLC43A2, SLC4A2, SLC60A1, SLC7A1, SLC7A5, SLCO4A1, SLMAP, SMAD3, SMARCA4, SMARCC2, SMARCD1, SMC1A, SMCHD1, SMCR8, SMG1, SMG5, SMIM13, SMTN,
SMYD1, SMYD5, SNAPC4, SND1, SNRK, SNRNP200, SNRPB, SNRPC, SNW1, SNX11, SNX2, SNX3, SOCS4, SOCS6, SOCS7, SON, SORBS3, SORL1, SOWAHB, SOX12, SOX4, SP3, SP4, SP6, SPAG5,
SPAG9, SPATA17, SPATA2, SPATA20, SPECC1L, SPEN, SPIDR, SPINDOC, SPIRE1, SPNS1, SPR, SPRED2, SPRY4, SQSTM1, SRC, SRCAP, SREBF1, SREBF2, SRF, SRFBP1, SRP14, SRP68, SRRM1, SRRM2, SRRM3,
SRSF1, SRSF3, SRSF7, SRSF8, SSBP4, SSH2, SSR1, SSRP1, ST14, ST3GAL1, STARD3, STARD7, STAT2, STAU1, STIM2, STK11, STK35, STK36, STK38, STOML2, STOX2, STRADA, STRN, STRN4, STX10,
STX6, STXBP2, SUFU, SUPT16H, SUPT6H, SUPT7L, SYMPK, SYNCRIP, SYNE2, SYP, SYT7, SZRD1, SZT2, TAB2, TACC2, TAF1C, TAF3, TAF6L, TAGLN2, TANC2, TAP1, TAP2, TARS1, TASOR, TASP1,
TAX1BP1, TBC1D1, TBC1D10B, TBC1D14, TBC1D20, TBC1D24, TBC1D5, TBC1D9B, TBCB, TBCCD1, TCF19, TCF20, TCF3, TCF4, TCF7L1, TCP1, TEAD1, TENT4A, TENT5A, TEP1, TERF2, TET3, TEX2, TFAP2A, TFAP4,
TFIP11, TFPI, TFRC, TGIF1, TGOLN2, THAP11, THAP3, THAP4, THBS1, THOC5, THRA, THRAP3, TICAM1, TIMM13, TIPRL, TKFC, TLE2, TLE3, TLK1, TLN1, TM2D2, TMCO1, TMED7, TMEM101, TMEM115,
TMEM120B, TMEM127, TMEM129, TMEM132A, TMEM170A, TMEM184B, TMEM201, TMEM205, TMEM259, TMEM50A, TMEM50B, TMEM51, TMEM63B, TMEM86B, TMPO, TNFRSF10A, TNK1, TNPO1, TNPO2, TNPO3, TNRC18, TNRC6A, TOB2, TOM1L1, TOMM40,
TOMM70, TONSL, TOP2A, TOR1AIP1, TOR4A, TOX4, TP53INP1, TP73, TPD52L2, TPGS2, TPI1, TPP1, TPP2, TPRA1, TPST2, TPX2, TRA2B, TRAF7, TRAM2, TRIB3, TRIM24, TRIM28, TRIM35, TRIM54, TRIM71,
TRIM72, TRIO, TRIP11, TRMT1, TRRAP, TSC2, TSC22D1, TSLIG2, TSN, TSPAN14, TSPAN17, TSPAN3, TSPYL1, TTC1, TTC39A, TTI1, TTLL12, TTYH3, TUBA1A, TUBB, TUBB6, TUBG1, TUBGCP6, TUFM, TULP4,
TUT1, TWNK, TXN2, TXNDC5, TXNRD1, TYSND1, UBAP1, UBAP2L, UBASH3B, UBE2H, UBE2J2, UBE2M, UBE2O, UBE2Q1, UBE2R2, UBE2V2, UBE2Z, UBE3B, UBE3C, UBE4A, UBL4A, UBN1, UBN2, UBR4, UBTF,
UBXN7, UCK2, UGCG, UHMK1, ULBP3, ULK1, ULK3, UNC13A, UNC5B, UNK, URI1, URM1, USF1, USF3, USP12, USP20, USP22, USP28, USP31, USP33, USP46, VAMP2, VAMP3, VARS1, VAT1,
VCP, VDR, VGF, VPS11, VPS13C, VPS37D, VTA1, VWA5B2, WASF1, WASF2, WBP11, WBP1L, WBP2, WBP4, WDR1, WDR13, WDR18, WDR24, WDR44, WDR47, WDR75, WDR81, WDR90, WDTC1, WEE1,
WHAMM, WIPF2, WIZ, WNK1, WNT5B, WRNIP1, WSB2, WWC1, WWTR1, XAB2, XRCC3, XRCC5, YDJC, YJU2, YOD1, YTHDF3, YWHAE, YWHAQ, ZBED4, ZBTB20, ZBTB34, ZBTB37, ZBTB39, ZBTB4, ZBTB7A,
ZBTB8A, ZC3H15, ZC3H18, ZC3H6, ZC3H7B, ZCCHC14, ZCCHC9, ZDHHC2, ZDHHC5, ZDHHC6, ZER1, ZFAT, ZFHX2, ZFHX3, ZFHX4, ZFP36L1, ZFP91, ZFR, ZFTA, ZMAT1, ZMIZ1, ZMIZ2, ZMYND8, ZNF12, ZNF143,
ZNF195, ZNF200, ZNF207, ZNF24, ZNF264, ZNF275, ZNF318, ZNF333, ZNF35, ZNF385A, ZNF445, ZNF451, ZNF462, ZNF469, ZNF48, ZNF496, ZNF518B, ZNF559-ZNF177, ZNF561, ZNF574, ZNF584, ZNF587, ZNF592, ZNF598, ZNF628,
ZNF646, ZNF680, ZNF703, ZNF706, ZNF714, ZNF721, ZNF74, ZNF740, ZNF768, ZNF770, ZNF777, ZNF800, ZNF85, ZNF865, ZNF880, ZNF90, ZNFX1, ZNRD2, ZRANB1, ZSWIM6, ZSWIM8, ZXDC
